GATA4 (GATA binding protein 4) (part 1 of 8)
Homo sapiens, GTRD 20.06

Method: at least one ChIP-seq meta-cluster of the factor in the promoter, -1000 to +100 bp from the transcription start site

Bound genes (20559):
A1CF, A2M, A2M-AS1, A2MP1, AAAS, AACS, AADAC, AADACP1, AADAT, AAK1, AAMDC, AAMP, AANAT, AAR2, AARD, AARS1, AARS2, AARSD1, AASDH, AASDHPPT, AASS, AATF, ABALON, ABAT, ABCA1,
ABCA10, ABCA11P, ABCA15P, ABCA17P, ABCA2, ABCA3, ABCA4, ABCA5, ABCA6, ABCA7, ABCA8, ABCA9, ABCB1, ABCB10, ABCB4, ABCB5, ABCB6, ABCB8, ABCB9, ABCC1, ABCC10, ABCC11, ABCC12, ABCC3, ABCC4,
ABCC5, ABCC5-AS1, ABCC9, ABCD1, ABCD3, ABCD4, ABCE1, ABCF1, ABCF2, ABCF2P1, ABCF3, ABCG2, ABCG4, ABCG5, ABCG8, ABHD10, ABHD11, ABHD12, ABHD13, ABHD14A, ABHD14A-ACY1, ABHD14B, ABHD16A, ABHD17A, ABHD17B,
ABHD17C, ABHD18, ABHD2, ABHD3, ABHD4, ABHD5, ABHD8, ABI1, ABI2, ABI3, ABI3BP, ABITRAM, ABL2, ABLIM1, ABLIM2, ABLIM3, ABR, ABRACL, ABRAXAS2, ABT1, ABTB1, ABTB2, AC000058.1, AC000123.1, AC001226.1,
AC002064.1, AC002094.2, AC002310.2, AC002310.4, AC002456.1, AC002470.1, AC002511.1, AC002553.1, AC002558.2, AC002558.3, AC003101.2, AC003659.1, AC003975.1, AC003986.3, AC003988.1, AC003991.1, AC004069.1, AC004076.2, AC004080.2, AC004156.1, AC004160.1, AC004217.1, AC004223.2, AC004231.3, AC004233.1,
AC004233.2, AC004233.3, AC004241.4, AC004448.1, AC004471.1, AC004656.1, AC004691.1, AC004702.1, AC004771.4, AC004803.1, AC004817.3, AC004825.2, AC004832.4, AC004839.2, AC004870.4, AC004895.1, AC004908.2, AC004908.3, AC004917.1, AC005008.2, AC005009.1, AC005013.1, AC005034.3, AC005100.1, AC005154.4,
AC005180.2, AC005256.1, AC005280.1, AC005304.1, AC005323.1, AC005324.5, AC005332.1, AC005332.4, AC005332.7, AC005342.1, AC005342.2, AC005392.1, AC005479.2, AC005480.1, AC005486.1, AC005523.1, AC005540.1, AC005597.1, AC005606.1, AC005614.1, AC005618.1, AC005696.1, AC005696.2, AC005736.2, AC005759.1,
AC005786.2, AC005823.1, AC005828.3, AC005828.4, AC005837.4, AC005899.7, AC005901.1, AC005909.1, AC005912.2, AC005920.1, AC005921.2, AC005944.1, AC005972.1, AC005972.3, AC005999.1, AC006026.3, AC006033.2, AC006055.1, AC006064.5, AC006076.1, AC006116.5, AC006116.6, AC006116.9, AC006146.1, AC006157.1,
AC006159.1, AC006159.2, AC006238.1, AC006296.1, AC006305.1, AC006435.1, AC006449.6, AC006450.2, AC006458.1, AC006460.1, AC006504.7, AC006511.4, AC006566.1, AC006581.1, AC006581.2, AC006960.3, AC006974.2, AC006994.2, AC007014.2, AC007029.1, AC007036.2, AC007038.2, AC007250.1, AC007347.1, AC007349.1,
AC007383.3, AC007390.2, AC007403.1, AC007405.3, AC007463.1, AC007563.1, AC007563.2, AC007566.1, AC007601.2, AC007620.2, AC007637.1, AC007638.1, AC007656.2, AC007663.3, AC007673.1, AC007686.2, AC007728.3, AC007731.3, AC007785.1, AC007823.1, AC007834.1, AC007849.1, AC007879.2, AC007881.3, AC007922.2,
AC007950.2, AC007953.1, AC007991.3, AC007996.1, AC007998.4, AC008060.2, AC008080.2, AC008080.3, AC008083.2, AC008083.4, AC008115.1, AC008115.2, AC008250.2, AC008277.1, AC008280.3, AC008406.1, AC008429.3, AC008438.2, AC008440.3, AC008443.3, AC008443.4, AC008507.2, AC008522.1, AC008543.5, AC008569.1,
AC008572.1, AC008581.1, AC008592.2, AC008608.2, AC008622.2, AC008641.1, AC008652.1, AC008655.2, AC008669.1, AC008676.1, AC008686.1, AC008703.1, AC008705.2, AC008734.2, AC008735.1, AC008735.2, AC008738.1, AC008738.2, AC008738.5, AC008738.6, AC008763.1, AC008764.5, AC008808.1, AC008852.1, AC008871.1,
AC008875.1, AC008894.1, AC008897.2, AC008957.3, AC008966.2, AC008972.1, AC008991.1, AC009093.4, AC009097.1, AC009108.2, AC009110.1, AC009118.2, AC009120.4, AC009120.5, AC009126.1, AC009133.2, AC009133.4, AC009139.1, AC009148.1, AC009152.1, AC009159.2, AC009163.4, AC009163.7, AC009268.2, AC009269.3,
AC009269.5, AC009276.1, AC009309.1, AC009320.1, AC009403.2, AC009464.1, AC009495.1, AC009495.2, AC009495.3, AC009509.2, AC009511.2, AC009522.1, AC009542.1, AC009558.2, AC009570.1, AC009623.2, AC009652.1, AC009654.1, AC009656.1, AC009686.1, AC009743.1, AC009804.2, AC009812.1, AC009951.5, AC009961.1,
AC009970.1, AC009996.1, AC010163.1, AC010198.1, AC010201.1, AC010205.1, AC010271.2, AC010319.3, AC010319.5, AC010327.5, AC010333.3, AC010336.1, AC010336.3, AC010486.2, AC010504.1, AC010654.1, AC010719.1, AC010729.2, AC010731.2, AC010737.1, AC010745.4, AC010761.2, AC010761.5, AC010776.2, AC010834.1,
AC010834.3, AC010883.1, AC010907.2, AC010913.1, AC010976.1, AC010997.3, AC010997.5, AC010998.2, AC011120.1, AC011352.1, AC011352.3, AC011369.1, AC011445.2, AC011466.1, AC011468.3, AC011468.5, AC011472.3, AC011477.2, AC011481.1, AC011495.3, AC011498.1, AC011500.3, AC011511.3, AC011518.1, AC011586.1,
AC011700.1, AC011731.1, AC011753.2, AC011815.1, AC011891.2, AC011933.4, AC012038.1, AC012055.1, AC012065.1, AC012181.1, AC012213.2, AC012291.2, AC012307.1, AC012313.7, AC012313.9, AC012355.1, AC012358.3, AC012368.1, AC012404.2, AC012409.1, AC012409.3, AC012409.4, AC012462.2, AC012464.3, AC012467.2,
AC012485.1, AC012501.2, AC012506.2, AC012508.2, AC012574.1, AC012615.1, AC012615.5, AC013248.1, AC013394.1, AC013401.1, AC013437.1, AC013451.2, AC013452.2, AC013472.2, AC013546.1, AC013549.3, AC013565.3, AC013640.1, AC013726.1, AC013762.1, AC015660.2, AC015712.1, AC015712.7, AC015726.2, AC015795.1,
AC015802.4, AC015813.1, AC015849.2, AC015849.3, AC015878.2, AC015911.5, AC015912.3, AC015923.1, AC015936.2, AC015961.1, AC016027.1, AC016229.1, AC016257.1, AC016405.2, AC016526.4, AC016590.1, AC016597.2, AC016598.1, AC016687.2, AC016700.3, AC016738.1, AC016745.2, AC016773.1, AC016813.1, AC016831.1,
AC016933.1, AC017015.2, AC017048.2, AC017048.3, AC017083.1, AC017104.3, AC018358.1, AC018359.1, AC018521.4, AC018557.1, AC018607.1, AC018616.1, AC018653.1, AC018742.1, AC018814.1, AC019080.5, AC019131.1, AC019193.2, AC019209.1, AC019211.1, AC019254.1, AC020558.1, AC020656.1, AC020656.2, AC020659.2,
AC020719.1, AC020765.2, AC020891.1, AC020891.2, AC020910.5, AC020922.4, AC020978.4, AC020980.1, AC021016.3, AC021146.12, AC021192.1, AC021491.4, AC021594.2, AC021678.2, AC021785.1, AC021860.1, AC022001.3, AC022007.1, AC022034.4, AC022079.2, AC022098.2, AC022098.4, AC022140.1, AC022146.2, AC022150.2,
AC022154.1, AC022182.1, AC022201.2, AC022211.1, AC022364.1, AC022367.1, AC022395.1, AC022400.4, AC022441.1, AC022447.6, AC022447.7, AC022509.3, AC022509.4, AC022511.1, AC022613.2, AC022634.2, AC022695.3, AC022706.1, AC022784.2, AC022784.3, AC022784.6, AC022916.1, AC022916.4, AC022960.1, AC022973.4,
AC023043.4, AC023347.1, AC023389.1, AC023469.2, AC023509.3, AC023669.1, AC023790.2, AC023908.1, AC024132.1, AC024257.5, AC024267.6, AC024575.1, AC024610.2, AC025031.3, AC025031.4, AC025048.1, AC025162.1, AC025165.5, AC025171.5, AC025257.1, AC025262.1, AC025265.3, AC025271.3, AC025287.2, AC025370.1,
AC025423.1, AC025437.3, AC025442.1, AC025566.1, AC025580.3, AC025754.1, AC025766.1, AC025773.1, AC025947.1, AC026124.1, AC026191.1, AC026202.2, AC026316.2, AC026347.1, AC026355.2, AC026458.2, AC026462.2, AC026471.1, AC026471.4, AC026471.5, AC026474.1, AC026691.1, AC026741.1, AC026765.2, AC026780.2,
AC026785.3, AC026803.2, AC026979.1, AC027031.1, AC027031.2, AC027243.1, AC027243.2, AC027271.1, AC027279.2, AC027288.1, AC027307.1, AC027335.1, AC027373.1, AC027449.1, AC027644.3, AC027682.6, AC027763.2, AC034102.3, AC034102.4, AC034195.1, AC034206.1, AC034213.1, AC034229.4, AC034238.3, AC037459.3,
AC037486.1, AC040170.1, AC040904.1, AC040914.1, AC044839.2, AC044849.1, AC046143.2, AC048341.2, AC048344.4, AC048383.1, AC051618.1, AC051619.8, AC053503.5, AC055717.2, AC055764.2, AC058791.1, AC060766.4, AC061961.1, AC062015.1, AC062020.1, AC063962.1, AC064801.1, AC064805.1, AC064807.3, AC064836.3,
AC067747.1, AC067750.1, AC067751.1, AC067930.1, AC068051.1, AC068196.1, AC068205.2, AC068295.1, AC068389.2, AC068413.1, AC068418.1, AC068473.5, AC068580.1, AC068620.2, AC068675.1, AC068724.1, AC068726.1, AC068768.1, AC068790.3, AC068790.6, AC068831.6, AC068880.2, AC068880.3, AC068888.2, AC068898.2,
AC068985.1, AC068987.2, AC069079.1, AC069185.1, AC069209.1, AC069213.1, AC069234.5, AC069287.2, AC072062.1, AC073050.1, AC073115.1, AC073257.1, AC073263.2, AC073283.2, AC073288.1, AC073288.2, AC073314.1, AC073326.1, AC073333.1, AC073389.1, AC073476.4, AC073508.3, AC073842.2, AC073896.4, AC073896.5,
AC073964.1, AC073987.1, AC074032.1, AC074044.1, AC074050.2, AC074212.1, AC074257.1, AC074286.1, AC074327.1, AC078777.1, AC078802.1, AC078828.1, AC078846.1, AC078880.1, AC078880.2, AC078883.2, AC078929.1, AC078962.1, AC078962.3, AC079075.1, AC079209.2, AC079305.1, AC079305.3, AC079313.2, AC079349.1,
AC079354.2, AC079384.1, AC079385.3, AC079414.1, AC079447.1, AC079610.1, AC079834.2, AC079866.2, AC079896.1, AC080013.5, AC080038.2, AC080188.1, AC083843.2, AC083862.2, AC083880.1, AC084018.1, AC084018.2, AC084036.1, AC084082.1, AC084116.2, AC084125.1, AC084211.1, AC084357.2, AC084365.1, AC084398.2,
AC084781.1, AC084809.1, AC084871.1, AC087190.1, AC087239.1, AC087289.2, AC087292.1, AC087311.2, AC087362.1, AC087388.1, AC087393.2, AC087439.2, AC087500.2, AC087521.3, AC087565.1, AC087623.3, AC087749.2, AC087752.3, AC087854.1, AC090023.2, AC090109.1, AC090125.1, AC090181.2, AC090206.1, AC090220.1,
AC090229.1, AC090260.1, AC090360.1, AC090409.1, AC090409.2, AC090415.2, AC090517.2, AC090527.3, AC090559.2, AC090572.3, AC090589.2, AC090607.5, AC090617.2, AC090679.2, AC090791.1, AC090826.2, AC090844.2, AC090912.1, AC090948.2, AC090952.2, AC090983.1, AC090993.1, AC091044.1, AC091045.1, AC091059.1,
AC091096.1, AC091133.3, AC091167.5, AC091182.2, AC091185.1, AC091212.1, AC091271.1, AC091564.5, AC091564.6, AC091588.1, AC091730.1, AC091965.1, AC091987.1, AC092068.1, AC092117.1, AC092119.3, AC092138.2, AC092142.2, AC092143.2, AC092265.1, AC092295.1, AC092336.1, AC092376.2, AC092435.1, AC092436.3,
AC092468.1, AC092484.1, AC092535.4, AC092567.1, AC092611.2, AC092611.3, AC092675.1, AC092718.5, AC092720.1, AC092756.1, AC092802.3, AC092807.3, AC092810.3, AC092839.2, AC092916.1, AC092925.1, AC092941.2, AC092944.1, AC092953.2, AC092954.1, AC092958.2, AC093010.2, AC093072.1, AC093152.1, AC093157.2,
AC093249.2, AC093382.1, AC093503.1, AC093512.1, AC093591.2, AC093620.1, AC093627.3, AC093627.7, AC093639.1, AC093677.2, AC093702.1, AC093799.1, AC093865.1, AC093903.1, AC093904.1, AC095057.2, AC096536.2, AC096577.1, AC096586.1, AC096642.1, AC096736.2, AC096745.2, AC096772.1, AC096992.2, AC097358.2,
AC097372.2, AC097451.1, AC097478.2, AC097478.3, AC097504.2, AC097634.2, AC097639.1, AC097641.2, AC097724.1, AC098484.2, AC098614.1, AC098657.2, AC098828.2, AC098850.2, AC098934.4, AC099063.1, AC099066.1, AC099508.1, AC099509.2, AC099518.6, AC099524.1, AC099542.1, AC099554.1, AC099786.1, AC099788.1,
AC099811.1, AC099811.5, AC100778.2, AC100778.3, AC100791.3, AC100793.2, AC100803.3, AC100814.1, AC100830.2, AC100835.1, AC100843.1, AC100847.1, AC100872.2, AC102941.1, AC103591.3, AC103703.1, AC103724.3, AC103740.2, AC103764.1, AC103808.1, AC103808.3, AC103809.1, AC103858.2, AC103876.1, AC103952.1,
AC104071.1, AC104123.1, AC104187.1, AC104233.1, AC104237.2, AC104461.1, AC104534.1, AC104564.2, AC104564.4, AC104564.5, AC104640.1, AC104662.2, AC104695.4, AC104777.1, AC104794.2, AC104803.1, AC104823.1, AC104825.1, AC104984.1, AC104984.5, AC104985.1, AC105020.1, AC105046.1, AC105094.2, AC105105.1,
AC105137.2, AC105271.1, AC105275.2, AC105389.1, AC105390.1, AC105429.1, AC105935.1, AC106028.2, AC106028.4, AC106037.3, AC106053.1, AC106739.1, AC106789.1, AC106791.2, AC106795.3, AC106864.1, AC106871.1, AC106873.1, AC106874.1, AC106900.1, AC107029.2, AC107072.1, AC107220.1, AC107241.1, AC107294.1,
AC107373.2, AC107463.1, AC107884.2, AC107905.1, AC108002.1, AC108025.1, AC108037.1, AC108067.1, AC108134.2, AC108136.1, AC108142.1, AC108156.1, AC108448.1, AC108449.3, AC108482.1, AC108673.3, AC108693.2, AC108747.1, AC108751.4, AC108868.2, AC109322.1, AC109347.2, AC109462.1, AC109464.2, AC109597.2,
AC110011.1, AC110058.1, AC110285.5, AC110285.6, AC110767.1, AC110769.2, AC110792.3, AC112220.2, AC112236.2, AC112512.1, AC112721.1, AC112907.1, AC113146.1, AC113331.1, AC113382.2, AC113391.2, AC113398.2, AC113418.1, AC114271.1, AC114316.1, AC114321.1, AC114401.1, AC114488.3, AC114489.1, AC114730.1,
AC114760.2, AC114776.1, AC114956.1, AC114956.3, AC115618.1, AC116021.1, AC116025.2, AC116035.1, AC116351.2, AC117386.2, AC117394.2, AC117462.1, AC118553.1, AC118658.1, AC118754.2, AC118755.1, AC119427.1, AC119677.1, AC120024.1, AC120498.9, AC121761.2, AC122136.1, AC123595.2, AC124045.1, AC124067.1,
AC124067.2, AC124067.4, AC124276.1, AC124301.1, AC125494.1, AC125494.2, AC125603.1, AC125603.3, AC125603.4, AC126121.2, AC126177.3, AC126696.1, AC126763.1, AC127002.2, AC127024.5, AC127459.1, AC129492.2, AC129807.1, AC130343.2, AC130404.1, AC130650.2, AC130710.1, AC131212.1, AC131235.3, AC131254.2,
AC131971.1, AC132872.1, AC132872.2, AC133106.1, AC133550.3, AC133552.5, AC134043.2, AC134349.1, AC134682.1, AC134772.1, AC135048.2, AC135048.3, AC135050.4, AC135050.5, AC135178.4, AC135279.4, AC137579.1, AC137590.2, AC137630.3, AC138207.4, AC138360.1, AC138512.1, AC138932.5, AC138965.2, AC139149.1,
AC139493.2, AC139530.1, AC140481.2, AC142472.1, AC144450.1, AC145124.1, AC145207.6, AC145285.3, AC145423.3, AC145625.1, AC211476.2, AC233280.1, AC233992.1, AC233992.3, AC241644.2, AC242426.2, AC242426.3, AC242988.1, AC243571.2, AC243585.2, AC243773.2, AC243960.1, AC243960.3, AC243965.2, AC244021.2,
AC244034.2, AC244035.2, AC244250.1, AC245014.3, AC245052.1, AC245187.2, AC246785.3, AC254629.1, AC254633.1, ACAA1, ACAA2, ACACA, ACACB, ACAD10, ACAD11, ACAD8, ACAD9, ACADL, ACADM, ACADS, ACADSB, ACADVL, ACAP1, ACAP2, ACAP3,
ACAT1, ACBD3, ACBD4, ACBD5, ACBD7, ACCS, ACD, ACE, ACER2, ACER3, ACHE, ACIN1, ACKR2, ACKR3, ACLY, ACO1, ACO2, ACO2P1, ACOT11, ACOT12, ACOT13, ACOT7, ACOT8, ACOT9, ACOX1,
ACOX2, ACOX3, ACP1, ACP2, ACP3, ACP6, ACRBP, ACRV1, ACSF3, ACSL1, ACSL3, ACSL4, ACSL5, ACSL6, ACSM1, ACSM2A, ACSM3, ACSS1, ACSS2, ACSS3, ACTA2, ACTB, ACTBL2, ACTC1, ACTG1,
ACTG1P25, ACTL6A, ACTL8, ACTMAP, ACTN1, ACTN1-DT, ACTN2, ACTN3, ACTN4, ACTR10, ACTR1A, ACTR2, ACTR3, ACTR3C, ACTR5, ACTR6, ACTR8, ACVR1, ACVR1B, ACVR2A, ACVR2B, ACVR2B-AS1, ACVRL1, ACY1, ACYP1,
ACYP2, AD000671.3, ADA2, ADAD2, ADAM10, ADAM11, ADAM12, ADAM15, ADAM17, ADAM22, ADAM23, ADAM28, ADAM29, ADAM32, ADAM8, ADAMTS1, ADAMTS10, ADAMTS12, ADAMTS17, ADAMTS18, ADAMTS19, ADAMTS3, ADAMTS6, ADAMTS9, ADAMTS9-AS2,
ADAMTSL1, ADAMTSL3, ADAMTSL4, ADAMTSL5, ADAP1, ADAP2, ADAR, ADARB1, ADARB2, ADAT1, ADAT2, ADAT3, ADCK2, ADCK5, ADCY1, ADCY4, ADCY7, ADCY9, ADD1, ADD3, ADD3-AS1, ADGB, ADGRA2, ADGRA3, ADGRB3,
ADGRE3, ADGRE5, ADGRF3, ADGRF4, ADGRG1, ADGRG4, ADGRG6, ADGRG7, ADGRL1, ADGRL1-AS1, ADGRL2, ADGRL3, ADGRL4, ADGRV1, ADH1A, ADH1B, ADH4, ADH5, ADH5P3, ADH6, ADHFE1, ADI1, ADIPOR1, ADIPOR2, ADISSP,
ADK, ADM, ADNP, ADO, ADORA2A, ADORA2A-AS1, ADORA2B, ADPGK, ADPGK-AS1, ADPRH, ADPRHL1, ADPRM, ADPRS, ADRA1D, ADRM1, ADSL, ADSS1, ADSS2, ADTRP, AEBP2, AEN, AF107885.2, AF111167.1, AF121898.1, AF124730.1,
AF129075.2, AF129408.1, AF230666.2, AF233439.2, AF279873.3, AF287957.1, AFAP1, AFAP1-AS1, AFDN, AFF1, AFF3, AFF4, AFF4-DT, AFG1L, AFG2A, AFG2B, AFG3L1P, AFG3L2, AFMID, AFP, AFTPH, AGA, AGA-DT, AGAP1, AGAP1-IT1,
AGAP3, AGBL1, AGBL2, AGBL3, AGBL4-IT1, AGBL5, AGBL5-AS1, AGER, AGFG1, AGFG2, AGGF1, AGK, AGK-DT, AGL, AGMAT, AGO1, AGO2, AGO3, AGPAT1, AGPAT2, AGPAT3, AGPAT5, AGPS, AGPS-DT, AGR2,
AGT, AGTPBP1, AGTR1, AGXT, AHCTF1, AHCY, AHCYL1, AHCYL2, AHCYP5, AHDC1, AHI1, AHI1-DT, AHR, AHRR, AHSA1, AHSA2P, AHSG, AIDA, AIF1L, AIG1, AIM2, AIMP1, AIMP2, AIP, AJ003147.1,
AJ009632.2, AJ011931.1, AJAP1, AJUBA, AK1, AK2, AK3, AK4, AK5, AK6, AK7, AK9, AKAIN1, AKAP1, AKAP1-DT, AKAP10, AKAP11, AKAP13, AKAP17A, AKAP19, AKAP2, AKAP3, AKAP5, AKAP6, AKAP7,
AKAP8, AKAP8L, AKAP9, AKIRIN1, AKIRIN2, AKNA, AKNAD1, AKR1A1, AKR1B1, AKR1B10, AKR1B10P2, AKR1B15, AKR1C1, AKR1C3, AKR1C8, AKR1D1, AKR1E2, AKR7A2, AKR7A3, AKT1S1, AKT2, AKT3, AKTIP, AL008635.1, AL008636.1,
AL009181.1, AL020994.1, AL020996.1, AL020996.3, AL020997.2, AL021408.1, AL021578.1, AL021878.2, AL022157.1, AL023284.4, AL023693.1, AL023806.1, AL031123.2, AL031429.2, AL031432.3, AL031658.2, AL031665.2, AL031666.3, AL031668.1, AL031670.1, AL031710.2, AL031767.1, AL031773.1, AL031775.1, AL031848.2,
AL033381.1, AL033381.2, AL033504.1, AL033528.2, AL034349.1, AL034374.1, AL034428.1, AL034548.1, AL035420.3, AL035427.1, AL035701.1, AL049552.1, AL049597.2, AL049612.1, AL049629.1, AL049775.2, AL049775.3, AL049780.2, AL049794.2, AL049796.1, AL049812.2, AL049833.2, AL049840.4, AL049840.6, AL050343.2,
AL050403.2, AL078587.1, AL079304.1, AL080276.2, AL096803.4, AL096814.1, AL109614.1, AL109741.3, AL109811.4, AL109933.1, AL109945.1, AL109954.1, AL109976.1, AL110115.2, AL110504.1, AL117328.2, AL117335.1, AL117341.1, AL117378.1, AL118508.2, AL118558.3, AL121583.1, AL121652.1, AL121672.1, AL121759.2,
AL121761.1, AL121768.1, AL121790.1, AL121790.2, AL121820.2, AL121890.4, AL121890.5, AL121917.2, AL121929.1, AL121944.1, AL121985.1, AL122008.1, AL122035.2, AL132642.1, AL132857.1, AL133268.3, AL133297.1, AL133299.1, AL133342.1, AL133396.2, AL133410.1, AL133445.2, AL133520.1, AL133551.1, AL135902.2,
AL135905.1, AL135924.2, AL135960.1, AL135999.3, AL136141.1, AL136172.1, AL136295.7, AL136298.1, AL136309.4, AL136361.1, AL136376.1, AL136460.1, AL136501.1, AL136964.1, AL136982.7, AL137024.1, AL137060.3, AL137071.1, AL137246.2, AL137802.2, AL137856.1, AL138733.2, AL138760.1, AL138762.1, AL138767.1,
AL138831.1, AL138831.2, AL138899.1, AL138921.2, AL138963.1, AL138963.4, AL138966.2, AL138995.1, AL139035.1, AL139099.4, AL139120.1, AL139142.1, AL139193.1, AL139230.1, AL139246.4, AL139246.5, AL139286.2, AL139317.3, AL139350.1, AL139383.1, AL139384.2, AL139412.1, AL139424.1, AL157392.3, AL157392.4,
AL157400.3, AL157400.5, AL157813.1, AL157904.1, AL157937.1, AL157938.2, AL158042.1, AL158069.1, AL158071.5, AL158151.3, AL158152.2, AL158163.1, AL158211.3, AL158801.3, AL158834.2, AL158835.2, AL158847.1, AL160004.1, AL160286.3, AL160291.1, AL160313.1, AL160408.2, AL160408.3, AL161421.1, AL161638.2,
AL161640.1, AL161669.3, AL161756.1, AL161772.1, AL161785.3, AL161891.1, AL161937.1, AL161938.1, AL162151.1, AL162171.1, AL162231.2, AL162258.2, AL162311.3, AL162385.2, AL162412.1, AL162511.1, AL162591.2, AL162726.1, AL163953.1, AL352977.2, AL352984.1, AL353581.1, AL353651.1, AL353689.2, AL353708.1,
AL353708.3, AL353732.1, AL353771.1, AL353801.1, AL353801.3, AL353803.4, AL354707.1, AL354733.2, AL354824.1, AL354892.1, AL354892.2, AL354919.2, AL354936.1, AL354977.1, AL355001.2, AL355073.1, AL355075.3, AL355075.4, AL355112.1, AL355297.2, AL355297.3, AL355312.2, AL355376.1, AL355472.2, AL355472.3,
AL355581.1, AL355810.1, AL355870.1, AL355974.1, AL356309.1, AL356310.1, AL356441.1, AL356488.2, AL356740.3, AL356756.1, AL356966.1, AL357033.3, AL357054.4, AL357078.1, AL357314.1, AL357375.1, AL357500.1, AL357552.2, AL358072.1, AL358115.1, AL358292.1, AL358472.3, AL358472.4, AL358790.1, AL358933.1,
AL359182.1, AL359232.1, AL359397.1, AL359502.1, AL359636.1, AL359682.1, AL359710.1, AL359711.2, AL359715.1, AL359792.1, AL359878.1, AL359915.1, AL359918.2, AL360012.1, AL360181.4, AL360268.2, AL360270.3, AL365295.1, AL365356.4, AL365436.2, AL389885.1, AL390037.1, AL390294.1, AL390760.1, AL391069.3,
AL391095.1, AL391097.2, AL391262.1, AL391704.1, AL391863.2, AL392023.1, AL392046.1, AL392086.1, AL392089.1, AL392172.1, AL442067.2, AL442128.2, AL442163.1, AL442638.1, AL445218.1, AL445223.1, AL445423.1, AL445490.1, AL445685.1, AL449266.1, AL450263.1, AL450344.2, AL450344.3, AL450468.2, AL450992.1,
AL451007.2, AL451074.5, AL451085.1, AL512283.1, AL512288.1, AL512357.1, AL512380.2, AL512408.1, AL512604.3, AL512625.2, AL512652.1, AL513185.1, AL513211.1, AL513304.1, AL513314.1, AL513320.1, AL513324.1, AL513327.3, AL583722.1, AL583803.1, AL583839.1, AL589642.2, AL589745.2, AL589935.1, AL589990.1,
AL590609.3, AL590666.3, AL590705.1, AL590714.1, AL590787.1, AL591030.1, AL591167.1, AL591742.2, AL591767.1, AL592114.3, AL592182.1, AL592295.4, AL592402.1, AL592431.1, AL592494.2, AL596094.1, AL596244.1, AL603832.1, AL603840.1, AL606491.1, AL606534.3, AL606537.1, AL627171.1, AL645465.1, AL645608.1,
AL645608.2, AL645939.4, AL645941.1, AL662844.4, AL670729.2, AL672277.1, AL683813.1, AL683887.1, AL691403.2, AL691432.2, AL691482.3, AL731533.1, AL731555.1, AL731577.1, AL731577.2, AL731684.1, AL732292.2, AL732314.6, AL772337.2, AL928596.1, AL928654.2, ALAD, ALAS1, ALB, ALCAM,
ALDH16A1, ALDH18A1, ALDH1A1, ALDH1A2, ALDH1A3, ALDH1B1, ALDH1L1, ALDH1L2, ALDH2, ALDH3A1, ALDH3A2, ALDH3B1, ALDH3B2, ALDH4A1, ALDH6A1, ALDH7A1, ALDH7A1P1, ALDOA, ALDOC, ALG1, ALG10, ALG10B, ALG11, ALG12, ALG13,
ALG14, ALG1L1P, ALG1L3P, ALG1L5P, ALG2, ALG3, ALG5, ALG6, ALG8, ALG9, ALKAL2, ALKBH1, ALKBH2, ALKBH3, ALKBH3-AS1, ALKBH4, ALKBH5, ALKBH6, ALKBH7, ALKBH8, ALMS1, ALOX12B, ALPK1, ALPK2, ALPK2-AS1,
ALS2, ALYREF, AMACR, AMANZI, AMBN, AMBP, AMBRA1, AMD1, AMDHD1, AMDHD2, AMER1, AMFR, AMHR2, AMIGO2, AMMECR1L, AMN, AMN1, AMN1-AS1, AMOTL1, AMOTL2, AMPD2, AMPD3, AMPH, AMT, AMY2B,
AMZ2, AMZ2P1, ANAPC1, ANAPC10, ANAPC11, ANAPC15, ANAPC16, ANAPC2, ANAPC4, ANAPC5, ANAPC7, ANG, ANGEL1, ANGEL2, ANGPT1, ANGPT2, ANGPTL1, ANGPTL2, ANGPTL3, ANGPTL4, ANGPTL6, ANGPTL8, ANK1, ANK2, ANK2-AS1,
ANK3, ANKAR, ANKDD1A, ANKDD1B, ANKEF1, ANKFN1, ANKFY1, ANKH, ANKHD1, ANKHD1-DT, ANKHD1-EIF4EBP3, ANKIB1, ANKLE1, ANKLE2, ANKMY1, ANKMY2, ANKRA2, ANKRD1, ANKRD10, ANKRD11, ANKRD11-AS2, ANKRD11-DT, ANKRD12, ANKRD13A, ANKRD13B,
ANKRD13C, ANKRD13C-DT, ANKRD13D, ANKRD16, ANKRD17, ANKRD17-DT, ANKRD19P, ANKRD20A11P, ANKRD20A5P, ANKRD22, ANKRD23, ANKRD24, ANKRD26, ANKRD27, ANKRD28, ANKRD29, ANKRD31, ANKRD34A, ANKRD36, ANKRD36B, ANKRD36BP2, ANKRD36C, ANKRD37, ANKRD39, ANKRD40,
ANKRD40CL, ANKRD42, ANKRD42-DT, ANKRD44, ANKRD46, ANKRD49, ANKRD50, ANKRD52, ANKRD54, ANKRD55-AS1, ANKRD6, ANKRD62, ANKRD65, ANKRD7, ANKS1A, ANKS1B, ANKS3, ANKS6, ANKUB1, ANKZF1, ANLN, ANO1, ANO10, ANO2, ANO4,
ANO6, ANO7, ANO8, ANP32A, ANP32AP1, ANP32B, ANP32E, ANPEP, ANTKMT, ANTXR1, ANTXR2, ANXA1, ANXA10, ANXA11, ANXA13, ANXA2, ANXA2R, ANXA3, ANXA4, ANXA6, ANXA7, ANXA9, AOAH, AOC1, AOC4P,
AOPEP, AOX1, AOX2P, AP000146.1, AP000347.2, AP000350.5, AP000431.2, AP000470.1, AP000474.1, AP000640.1, AP000688.3, AP000692.2, AP000766.1, AP000769.2, AP000777.1, AP000777.2, AP000781.1, AP000821.1, AP000864.1, AP000879.1, AP000879.2, AP000892.1, AP000894.4, AP000897.1, AP000915.1,
AP000936.1, AP000944.1, AP000997.2, AP000997.3, AP001021.2, AP001021.3, AP001062.2, AP001107.3, AP001157.1, AP001160.2, AP001160.3, AP001160.4, AP001178.1, AP001178.3, AP001180.4, AP001266.1, AP001267.1, AP001267.2, AP001267.4, AP001269.4, AP001330.4, AP001341.1, AP001372.1, AP001381.1, AP001412.1,
AP001432.1, AP001437.1, AP001442.1, AP001453.2, AP001596.1, AP001599.1, AP001619.1, AP001625.1, AP001652.1, AP001775.2, AP001880.2, AP001893.3, AP001922.2, AP001922.6, AP002008.1, AP002383.2, AP002433.1, AP002439.1, AP002478.2, AP002770.1, AP002802.1, AP002807.1, AP002812.3, AP002856.2, AP003031.1,
AP003059.2, AP003064.2, AP003066.1, AP003068.1, AP003068.3, AP003086.1, AP003119.3, AP003168.2, AP003174.1, AP003174.2, AP003306.1, AP003306.2, AP003392.4, AP003396.3, AP003419.2, AP003438.1, AP003472.2, AP003486.1, AP003498.1, AP003555.2, AP003715.1, AP003717.1, AP003785.1, AP004609.3, AP005137.2,
AP005202.1, AP005262.2, AP005264.4, AP005271.1, AP005329.3, AP005432.1, AP005432.2, AP005899.1, AP006248.4, AP006545.2, AP006565.1, AP1AR, AP1B1, AP1G1, AP1G2, AP1M1, AP1M2, AP1S1, AP1S2, AP1S3, AP2A1, AP2A2, AP2B1, AP2M1, AP2S1,
AP3B1, AP3B2, AP3D1, AP3M1, AP3M2, AP3S1, AP3S2, AP4B1, AP4E1, AP4M1, AP4S1, AP5B1, AP5M1, AP5S1, AP5Z1, APAF1, APBA1, APBA2, APBA3, APBB1, APBB1IP, APBB2, APBB3, APC, APC2,
APCDD1, APCDD1L, APCDD1L-DT, APEH, APELA, APEX1, APEX2, APH1A, APH1B, API5, APIP, APLF, APLP2, APMAP, APOA1, APOA2, APOB, APOBEC1, APOBEC2, APOBEC3B-AS1, APOBEC3C, APOBEC3D, APOBEC3G, APOBEC3H, APOC1,
APOC1P1, APOC2, APOC3, APOD, APOE, APOF, APOH, APOL1, APOL2, APOL3, APOLD1, APOLTP, APOO, APOOL, APP, APP-DT, APPBP2, APPL1, APPL2, APRT, APTR, APTX, AQP1, AQP10, AQP11,
AQP2, AQP5, AQP5-AS1, AQP8, AQR, ARAF, ARAP1, ARAP2, ARAP3, ARB2A, ARC, AREG, AREL1, ARF1, ARF3, ARF4, ARF5, ARF6, ARFGAP1, ARFGAP2, ARFGAP3, ARFGEF1, ARFGEF1-DT, ARFGEF2, ARFGEF3,
ARFIP1, ARFIP2, ARFRP1, ARG2, ARGFX, ARGLU1, ARHGAP1, ARHGAP10, ARHGAP11A, ARHGAP11B-DT, ARHGAP12, ARHGAP15, ARHGAP18, ARHGAP20, ARHGAP21, ARHGAP22, ARHGAP23, ARHGAP24, ARHGAP26, ARHGAP27, ARHGAP28, ARHGAP29, ARHGAP29-AS1, ARHGAP31, ARHGAP31-AS1,
ARHGAP32, ARHGAP33, ARHGAP35, ARHGAP40, ARHGAP42, ARHGAP42-AS1, ARHGAP44, ARHGAP44-AS1, ARHGAP45, ARHGAP5, ARHGAP9, ARHGDIA, ARHGDIB, ARHGEF1, ARHGEF10, ARHGEF10L, ARHGEF11, ARHGEF12, ARHGEF15, ARHGEF16, ARHGEF17, ARHGEF17-AS1, ARHGEF18, ARHGEF19, ARHGEF19-AS1
